# regulation of protein localization to nucleolus

Organism: Homo sapiens
Source: Gene Ontology annotations
Aspect: biological process
Evidence codes: IDA direct assay; IMP mutant phenotype; ISS sequence or structural similarity

Any process that modulates the frequency, rate or extent of protein localization to nucleolus.

Genes annotated directly (3):
- BYSL (bystin like): involved in, ISS
- GLUL (glutamate-ammonia ligase): involved in, IMP PMID:26711351
- NVL (nuclear VCP like): involved in, IDA PMID:29107693

Further genes annotated to more specific terms (9):
CACNB4, COPS9, MCRS1, NMD3, NPM1, PINX1, POLR1A, SIGMAR1, TERT

Identifier: GO:1904749
Synonyms: regulation of protein localisation in nucleolus; regulation of protein localisation to nucleolus; regulation of protein localization in nucleolus
Parent terms: is a regulation of protein localization to nucleus
Regulates: regulates protein localization to nucleolus
Child terms with annotated genes: negative regulation of protein localization to nucleolus (2); positive regulation of protein localization to nucleolus (7)
